# oxidoreductase activity, acting on paired donors, with oxidation of a pair of donors resulting in the reduction of molecular oxygen to two molecules of water

Organism: Nakaseomyces glabratus CBS 138
Source: Gene Ontology annotations
Aspect: molecular function
Evidence codes: IEA electronic annotation

Catalysis of an oxidation-reduction (redox) reaction in which hydrogen or electrons are transferred from each of two donors, and molecular oxygen is reduced to two molecules of water.

Genes annotated directly (1):
- CAGL0I00418g: enables, IEA

Further genes annotated to more specific terms (1):
SUR2

Identifier: GO:0016717
Parent terms: is a oxidoreductase activity, acting on paired donors, with incorporation or reduction of molecular oxygen
Child terms with annotated genes: sphingolipid delta-4 desaturase activity (1)
